KRT27 (Homo sapiens): relations recorded in curated interaction databases

KRT27 interacts with AARD (IntAct/BioGRID) [PMID 32296183]; ABI2 (IntAct/BioGRID) [PMID 32296183]; AIF1 (BioGRID) [PMID 33961781]; AMOT (BioGRID) [PMID 32296183]; ARFIP1 (IntAct/BioGRID) [PMID 32296183]; ARHGEF6 (IntAct/BioGRID) [PMID 32296183]; ATG16L1 (BioGRID) [PMID 33961781]; ATG5 (BioGRID) [PMID 33961781]; ATP6V1D (IntAct/BioGRID) [PMID 32296183]; BCAS2 (IntAct/BioGRID) [PMID 32296183]; BEX2 (IntAct/BioGRID) [PMID 32296183]; BFSP1 (IntAct/BioGRID) [PMID 32296183, 33961781]; BFSP2 (IntAct/BioGRID) [PMID 32296183]; BLOC1S1 (BioGRID) [PMID 33961781]; BLOC1S2 (BioGRID) [PMID 33961781]; BLOC1S5 (BioGRID) [PMID 33961781]; BORCS5 (BioGRID) [PMID 33961781]; BORCS7 (BioGRID) [PMID 33961781]; C19orf44 (IntAct/BioGRID) [PMID 32296183]; C1orf216 (IntAct/BioGRID) [PMID 32296183]; C21orf58 (BioGRID) [PMID 32296183]; CCBE1 (IntAct/BioGRID) [PMID 32296183]; CCDC138 (IntAct/BioGRID) [PMID 32296183]; CCDC146 (IntAct/BioGRID) [PMID 32296183]; CCDC185 (IntAct/BioGRID) [PMID 32296183].
KRT27 interacts with CCDC186 (BioGRID) [PMID 33961781]; CCDC187 (BioGRID) [PMID 32296183]; CCDC22 (IntAct/BioGRID) [PMID 32296183]; CCDC68 (IntAct/BioGRID) [PMID 32296183]; CCDC88B (BioGRID) [PMID 33961781]; CCHCR1 (IntAct/BioGRID) [PMID 32296183]; CCNC (IntAct/BioGRID) [PMID 32296183]; CENPH (BioGRID) [PMID 33961781]; CEP250 (BioGRID) [PMID 33961781]; CEP55 (BioGRID) [PMID 33961781]; CEP95 (IntAct/BioGRID) [PMID 32296183]; CFAP58 (IntAct/BioGRID) [PMID 32296183]; CGN (BioGRID) [PMID 33961781]; COG5 (BioGRID) [PMID 33961781]; COX5B (IntAct/BioGRID) [PMID 32296183]; CUL2 (BioGRID) [PMID 33961781]; CYLD (BioGRID) [PMID 27591049]; DPPA3 (IntAct/BioGRID) [PMID 32296183]; DTNB (IntAct/BioGRID) [PMID 32296183]; DTNBP1 (BioGRID) [PMID 33961781]; DUSP26 (IntAct/BioGRID) [PMID 32296183]; EPPK1 (BioGRID) [PMID 33961781]; EXOC3L1 (IntAct/BioGRID) [PMID 32296183]; EXOC4 (BioGRID) [PMID 33961781]; EXOSC5 (IntAct/BioGRID) [PMID 32296183].
KRT27 interacts with FAM107A (IntAct/BioGRID) [PMID 32296183]; FAM110A (IntAct/BioGRID) [PMID 32296183]; FMNL2 (BioGRID) [PMID 32296183]; GADD45GIP1 (IntAct/BioGRID) [PMID 32296183]; GAN (BioGRID) [PMID 33961781]; GAS8 (IntAct/BioGRID) [PMID 32296183, 33961781]; GFAP (IntAct/BioGRID) [PMID 32296183]; GNG13 (IntAct/BioGRID) [PMID 32296183]; GOLGA1 (IntAct/BioGRID) [PMID 32296183]; GOLGA3 (BioGRID) [PMID 33961781]; GPS2 (IntAct/BioGRID) [PMID 32296183]; GSTK1 (IntAct/BioGRID) [PMID 32296183]; HAPLN2 (IntAct/BioGRID) [PMID 32296183]; HAUS1 (BioGRID) [PMID 33961781]; HAUS3 (BioGRID) [PMID 33961781]; HAUS4 (BioGRID) [PMID 33961781]; HAUS5 (BioGRID) [PMID 33961781]; HDAC4 (IntAct/BioGRID) [PMID 32296183]; HEXIM1 (BioGRID) [PMID 29845934]; HGS (IntAct/BioGRID) [PMID 32296183]; HOOK3 (IntAct/BioGRID) [PMID 32296183, 33961781]; HOXB9 (IntAct/BioGRID) [PMID 32296183]; HSPBP1 (BioGRID) [PMID 32296183]; ICA1L (IntAct/BioGRID) [PMID 32296183]; IGF1R (HPRD) [PMID 15629149].
KRT27 interacts with INA (BioGRID) [PMID 33961781]; INSR (HPRD) [PMID 15629149]; INSRR (HPRD) [PMID 10329736]; JOSD1 (IntAct/BioGRID) [PMID 32296183]; KANK2 (IntAct/BioGRID) [PMID 32296183]; KIAA1217 (IntAct/BioGRID) [PMID 32296183]; KLHDC3 (BioGRID) [PMID 33961781]; KLHL38 (IntAct/BioGRID) [PMID 32296183]; KRT1 (IntAct/BioGRID) [PMID 32296183]; KRT17 (BioGRID) [PMID 29859926]; KRT2 (IntAct/BioGRID) [PMID 32296183]; KRT20 (IntAct/BioGRID) [PMID 32296183]; KRT3 (IntAct/BioGRID) [PMID 32296183]; KRT4 (IntAct/BioGRID) [PMID 32296183]; KRT5 (IntAct/BioGRID) [PMID 32296183]; KRT6A (IntAct/BioGRID) [PMID 32296183]; KRT6B (IntAct/BioGRID) [PMID 32296183]; KRT6C (IntAct/BioGRID) [PMID 32296183]; KRT7 (HPRD) [PMID 11591653]; KRT71 (IntAct/BioGRID) [PMID 32296183]; KRT72 (IntAct/BioGRID) [PMID 32296183]; KRT74 (IntAct/BioGRID) [PMID 32296183]; KRT75 (IntAct/BioGRID) [PMID 32296183]; KRT76 (IntAct/BioGRID) [PMID 32296183]; KRT77 (IntAct/BioGRID) [PMID 32296183].
KRT27 interacts with KRT78 (IntAct/BioGRID) [PMID 32296183]; KRT79 (IntAct/BioGRID) [PMID 32296183]; KRT8 (IntAct/BioGRID) [PMID 32296183]; KRT81 (IntAct/BioGRID) [PMID 32296183]; KRT82 (IntAct/BioGRID) [PMID 32296183]; KRT83 (IntAct/BioGRID) [PMID 32296183]; KRT85 (IntAct/BioGRID) [PMID 32296183]; KRT86 (IntAct/BioGRID) [PMID 32296183]; KXD1 (BioGRID) [PMID 33961781]; L1TD1 (BioGRID) [PMID 33961781]; LARP7 (BioGRID) [PMID 29845934]; LKAAEAR1 (IntAct/BioGRID) [PMID 32296183]; LMNTD2 (IntAct/BioGRID) [PMID 32296183]; MAP1LC3A (IntAct) [PMID 20562859]; MATR3 (IntAct/BioGRID) [PMID 32296183]; MBD3L2 (IntAct/BioGRID) [PMID 32296183]; MEPCE (BioGRID) [PMID 29845934]; MID2 (IntAct/BioGRID) [PMID 32296183]; MORN4 (IntAct/BioGRID) [PMID 32296183]; MOS (IntAct/BioGRID) [PMID 32296183]; MTMR9 (IntAct/BioGRID) [PMID 32296183]; NAV1 (BioGRID) [PMID 33961781]; NDC80 (IntAct/BioGRID) [PMID 32296183]; NDUFAF3 (IntAct/BioGRID) [PMID 32296183]; NEFL (BioGRID) [PMID 33961781].
KRT27 interacts with NEFM (BioGRID) [PMID 33961781]; NFE2L1 (BioGRID) [PMID 33961781]; NTAQ1 (IntAct/BioGRID) [PMID 32296183]; NUP54 (IntAct/BioGRID) [PMID 32296183]; NUP58 (IntAct/BioGRID) [PMID 32296183]; ODAD3 (IntAct/BioGRID) [PMID 32296183]; OIP5 (IntAct/BioGRID) [PMID 32296183]; PBX3 (IntAct/BioGRID) [PMID 32296183]; PCDHB14 (IntAct/BioGRID) [PMID 32296183]; PHF21A (BioGRID) [PMID 33961781]; PNN (IntAct/BioGRID) [PMID 32296183]; POLL (IntAct/BioGRID) [PMID 32296183]; PPP1R18 (IntAct/BioGRID) [PMID 32296183]; PRKD1 (BioGRID) [PMID 33961781]; PRPH (IntAct/BioGRID) [PMID 32296183]; PSMC5 (IntAct/BioGRID) [PMID 32296183]; RAB24 (IntAct) [PMID 20562859]; RABEP1 (BioGRID) [PMID 33961781]; RASAL3 (IntAct/BioGRID) [PMID 32296183]; RBM41 (IntAct/BioGRID) [PMID 32296183]; RCOR3 (IntAct/BioGRID) [PMID 32296183]; RNF38 (BioGRID) [PMID 35568845]; RNF39 (IntAct/BioGRID) [PMID 32296183]; RTP5 (IntAct/BioGRID) [PMID 32296183]; RUNX1T1 (IntAct/BioGRID) [PMID 32296183].
KRT27 interacts with SASS6 (BioGRID) [PMID 33961781]; SCNM1 (IntAct/BioGRID) [PMID 32296183]; SDHAF1 (IntAct/BioGRID) [PMID 32296183]; SEMA4C (IntAct/BioGRID) [PMID 32296183]; SERPINA1 (BioGRID) [PMID 33961781]; SGF29 (IntAct/BioGRID) [PMID 32296183, 33961781]; SLC22A5 (IntAct/BioGRID) [PMID 32296183]; SLIRP (IntAct/BioGRID) [PMID 32296183]; SMARCC2 (IntAct/BioGRID) [PMID 32296183]; SMARCD1 (IntAct/BioGRID) [PMID 32296183]; SMARCE1 (IntAct/BioGRID) [PMID 32296183]; SNAPIN (IntAct/BioGRID) [PMID 32296183, 33961781]; SPAG5 (BioGRID) [PMID 33961781]; SPAG7 (BioGRID) [PMID 33961781]; SPDL1 (BioGRID) [PMID 33961781]; SSC5D (IntAct/BioGRID) [PMID 32296183]; SSX3 (IntAct/BioGRID) [PMID 32296183]; SUFU (IntAct/BioGRID) [PMID 32296183]; SUOX (IntAct/BioGRID) [PMID 32296183]; SYNC (BioGRID) [PMID 33961781]; TBRG4 (IntAct/BioGRID) [PMID 32296183]; TEAD4 (IntAct/BioGRID) [PMID 32296183]; TEDC2 (IntAct/BioGRID) [PMID 32296183]; TEX28 (IntAct/BioGRID) [PMID 32296183]; TEX28P1 (IntAct/BioGRID) [PMID 32296183].
KRT27 interacts with TEX28P2 (IntAct/BioGRID) [PMID 32296183]; THAP7 (IntAct/BioGRID) [PMID 32296183]; TNIP2 (BioGRID) [PMID 33961781]; TNNT1 (IntAct/BioGRID) [PMID 32296183]; TRAF3IP3 (IntAct/BioGRID) [PMID 32296183]; TRIML2 (IntAct/BioGRID) [PMID 32296183]; TSC1 (BioGRID) [PMID 33961781]; TSKS (IntAct/BioGRID) [PMID 32296183]; TTC23 (IntAct/BioGRID) [PMID 32296183]; TXLNA (IntAct/BioGRID) [PMID 32296183, 33961781]; TXLNB (IntAct/BioGRID) [PMID 32296183]; TXLNG (BioGRID) [PMID 33961781]; TXN2 (IntAct/BioGRID) [PMID 32296183]; USHBP1 (IntAct/BioGRID) [PMID 32296183]; USP2 (IntAct/BioGRID) [PMID 32296183]; USP33 (BioGRID) [PMID 33961781]; VPS37C (IntAct/BioGRID) [PMID 32296183]; VPS51 (BioGRID) [PMID 33961781]; WASHC3 (IntAct/BioGRID) [PMID 32296183]; XRCC4 (IntAct/BioGRID) [PMID 32296183]; ZC3H14 (IntAct/BioGRID) [PMID 32296183]; ZFYVE26 (IntAct/BioGRID) [PMID 32296183]; ZNF3 (IntAct/BioGRID) [PMID 32296183]; ZNF580 (IntAct/BioGRID) [PMID 32296183]; ZNF581 (IntAct/BioGRID) [PMID 32296183].
KRT27 interacts with ZNF669 (IntAct/BioGRID) [PMID 32296183]; ZNF80 (IntAct/BioGRID) [PMID 32296183].